vacuoles present in increased numbers during vegetative growth
Schizosaccharomyces pombe, PomBase single-locus phenotype annotations

A physical cellular phenotype observed in the vegetative growth phase of the life cycle in which cells contain more vacuoles than normal.

Identifier: FYPO:0000952
Synonyms: additional vacuoles present during vegetative growth; extra vacuoles during vegetative growth; vacuoles present in greater numbers during vegetative growth
Parent terms: is a vacuoles present in increased numbers; is a abnormal cellular physical quality phenotype during vegetative growth
Child terms with annotated genes: small vacuoles present in increased numbers during vegetative growth (22)

Genes whose perturbation gives this phenotype (1):
- nda3 (beta-1 tubulin): nda3-KM311 (amino_acid_mutation, Not assayed or wild type, microscopy) PMID:10418128; nda3-KM311 (amino_acid_mutation, Not assayed or wild type, microscopy) PMID:2211869

Further genes annotated to more specific terms (22):
apl4, bgs1, cdc42, end4, erp2, gga22, gos1, gyp1, hus5, lam2, lsg1, mub1, npr2, npr3, pep12, ptc4, ric1, ryh1, sde2, sft2, sst2, vps33
